# Eosinophilic granulomatosis with polyangiitis

Organism: Homo sapiens
Source: Enrichr library DisGeNET
Set type: genes associated with a disease
Resource: https://www.disgenet.org

Genes (23):
BCHE, CCL26, DDR1, FAS, FASLG, GYPA, HLA-DRB1, HLA-DRB4, IL10, IL25, LEPR, MMP2, MMP9, MPO, MYDGF, PREP, PRTN3, PTPN22, RNASE3, TNFRSF10C, TRB, TRBV20OR9-2, WG
